Prolonged Circadian Behavior Period MP:0020469
Mus musculus, Enrichr library MGI Mammalian Phenotype Level 4 2024

Set type: genes associated with a phenotype
Resource: http://www.informatics.jax.org/

Genes (11):
- Cry2 (cryptochrome circadian regulator 2)
- Fbxl3 (F-box and leucine-rich repeat protein 3)
- Csnk1d (casein kinase 1, delta)
- Per1 (period circadian clock 1)
- Atp1a3 (ATPase, Na+/K+ transporting, alpha 3 polypeptide)
- Opn4 (opsin 4 (melanopsin))
- Csnk1e (casein kinase 1, epsilon)
- Rgs16 (regulator of G-protein signaling 16)
- Impa1 (inositol (myo)-1(or 4)-monophosphatase 1)
- Clock (clock circadian regulator)
- Fyn (Fyn proto-oncogene, Src family tyrosine kinase)
